# negative regulation of odontogenesis of dentin-containing tooth

Organism: Rattus norvegicus
Source: Gene Ontology annotations
Aspect: biological process
Evidence codes: IEA electronic annotation; IEP expression pattern; ISO sequence orthology

Any process that stops, prevents, or reduces the frequency, rate or extent of the formation and development of teeth, the hard, bony appendages which are borne on the jaws, or on other bones in the walls of the mouth or pharynx.

Genes annotated directly (2):
- Tnfrsf11b (TNF receptor superfamily member 11B): acts upstream of or within, ISO | involved in, IEP PMID:16283633; IEA
- Rspo2 (R-spondin 2): acts upstream of or within, ISO

Identifier: GO:0042489
Synonyms: negative regulation of odontogenesis of dentine-containing teeth
Parent terms: is a negative regulation of odontogenesis; is a regulation of odontogenesis of dentin-containing tooth
Regulates: negatively regulates odontogenesis of dentin-containing tooth
